Relations of Homo sapiens ALX1 in MSigDB transcription factor motif sets, through Pathway Commons

ALX1 controls expression of ABHD17B; ACACA; ACADSB; ACBD5; ADAM11; ANKS1B; ARHGEF10L; ARL4C; ARPP21; ARRB1; ASIC1; ASIC2; ATP8B1; BACE2; BAMBI; BBX; BCL11A; BCL6; BEND4; BNC2; C1GALT1C1; C1QTNF6; CABLES1; CADM2; CALB2.
ALX1 controls expression of CALD1; CBL; CDH6; CDKL5; CDKN2C; CEP290; CFL2; CHD2; CHRDL1; CLCA3P; CLDN4; CLRN1; CNMD; CNTLN; CNTNAP4; CREB5; CRTAC1; CYP46A1; DENND1B; DLG2; DLL4; DNASE1L3; EDC4; EFEMP1; ELF5.
ALX1 controls expression of ELOA; ELP4; EN1; EPHA7; ERG; ESRRG; EYA1; FEZF2; FGF13; FOXB1; FOXN3; FOXP2; FYN; GABRA6; GARRE1; GBX2; GOLGA1; GPR85; GPX1; GRM8; HESX1; HIPK3; HOXA11; HOXA3; HOXA5.
ALX1 controls expression of HOXB3; HOXB5; HOXB6; HOXB7; HP1BP3; HPSE2; HSD3B7; HYCC1; IKZF5; IMMP1L; IRX2; IRX2-DT; ITPR3; JPH3; KCTD15; KIRREL3-AS3; KLHL13; KRT2; KRT26; KRT84; KTN1; KYNU; LGALS12; LHFPL1; LMO3.
ALX1 controls expression of LMO4; LOXHD1; LRFN5; LRR1; LRRC15; MAL2; MAP2K5; MBNL2; MDP1; MEF2C; MEIS2; MIR9-1HG; MKS1; MOXD1; MPPED2; MTUS1; MYH1; MYH2; MYT1; NECTIN3; NETO1; NEUROD6; NFIX; NOL4; NOL4L.
ALX1 controls expression of NOS1; NPHP4; NPTX2; NPVF; NRAS; OGG1; OTP; OTUD7B; OTX2; PAK3; PAPPA; PATL1; PBX1; PCDHB15; PCF11; PDGFC; PDGFRA; PDZRN4; PELI2; PHOX2B; PLEKHA6; POGZ; POU2F1; PPM1E; PPP1R2B.
ALX1 controls expression of PRDM1; PRDM10; PRDX2; PRKAG1; PRPF38B; PRRX1; PRSS12; PRUNE2; PTCH1; PTF1A; PTMA; PTPRC; RAB2B; RAB6A; RBFOX1; RCAN1; RCHY1; REEP4; RFX3; RFXANK; RIMS2; RLIM; ROR1; RPS19; RUNX1T1.
ALX1 controls expression of SALL1; SALL3; SEC14L3; SEPHS1; SERTAD4; SKA2; SKIDA1; SLC16A9; SLC26A3; SLITRK5; SMARCA2; SOX4; SOX5; SPTB; SREK1; STC1; STOML2; TACSTD2; TAFA1; TBC1D21; TCP11L2; TEAD3; TFAP2D; THAP6; TMEM117.
ALX1 controls expression of TMEM132E-DT; TMEM178A; TMEM255A; TNRC6A; TRAF3; TRPV1; TSPEAR; TTR; UBR5; UNC13B; WARS2; WNT3; YARS1; ZBTB18; ZC2HC1C; ZDHHC21; ZFPM2; ZIC3; ZNF148; ZNF281; ZNF362; ZNF423.
ALX1 has its expression controlled by CDC5L; FOXO4; GATA1; HNF1A; MAZ; MECOM.